# PTMA (prothymosin alpha)

Organism: Homo sapiens
Source: TFLink, small- and large-scale evidence

Targets (4):
CDKN1A, TLR9, IDO2, IDO1
